# AAAGUGC

Organism: Sus scrofa
Source: miEAA, miRBase Seed family mature

microRNAs (4):
ssc-miR-106a, ssc-miR-17-5p, ssc-miR-20a-5p, ssc-miR-20b
